hsa-miR-4798-3p
Homo sapiens, Harmonizome dataset TargetScan Predicted Nonconserved microRNA Targets

Link: http://www.targetscan.org/cgi-bin/targetscan/vert_70/targetscan.cgi?mirg=hsa-miR-4798-3p
Set type: microRNA
Association: target gene-microRNA associations predicted using nonconserved miRNA seed sequences
Measurement: association by computational motif search

Genes (152):
LEFTY2, BMP6, ATPSCKMT, LHCGR, SUCLG2, TM6SF1, WRN, RAB28, TPD52L3, TFAM, QDPR, RIPK2, IL1RAP, PFKFB2, ZNF581, CPEB3, PANX1, NEK3, ZNF195, SPRTN, TEK, SAT1, ZNF318, MRPL19, TFCP2L1,
PTPRR, SELENOI, ARHGEF26, CRPPA, TSPAN14, LDLRAD3, C14orf119, FANCL, FGB, BRF1, PABIR1, CCN6, UBP1, MYSM1, APCDD1L, NDFIP2, SLITRK6, OR9Q1, CDV3, RAB11FIP2, CYP46A1, FOXD4L1, CCDC68, AKAP5, CNTNAP5,
CDK6, UBE2A, SLITRK4, RFWD3, THEM4, POFUT1, CPLX1, SLBP, MYO5A, CPT1A, TSHZ1, MBTPS2, PARN, IFT46, MAP4K3, MEOX1, ARHGAP11A, DNER, SLC66A1LP, FOXD4L6, RGPD1, LINC02909, PRRG4, ACSL3, ORC3,
FAM50B, TRAF3, PLPPR4, SNRNP35, CLSTN3, BKGD, MGME1, LRP4, CLXN, CERS5, MAPK9, SRRM2, RPE, MAP3K8, EME1, SNX19, KLF4, TERF1, AGAP2, GATA2, CANX, ERO1A, SLC6A19, HERC2, DCLRE1B,
CCDC15, NR1I2, SLC6A8, OGN, ZNF366, APBB2, TCF15, COL5A1, MLF1, GPR52, GLT1D1, HOXD8, RPEL1, PRKCB, SASS6, SCAF8, TBXT, NDN, XKRY, ZNF559-ZNF177, XKRYP7, DIP2A, NUBPL, LRRTM3, SLC5A1,
ZNF334, MAPRE2, ZNF177, SOS2, PARVG, MIDN, EPHA5, SMLR1, HEY1, COX11, HOATZ, EI24, FAM120C, LSM6, CLEC17A, CDK5R1, USP6, EEIG2, TMEM243, PCDHB6, TASOR, RELL1, THSD4, CDK19, USP32,
ASPH, GYPE
